Abnormal hair quantity
Homo sapiens, DisGeNET, all sources

UMLS: C4023397
Class: Anatomical Abnormality

Score 0.1 to 0.3 (29):
- ASL (argininosuccinate lyase)
- BRAF (B-Raf proto-oncogene, serine/threonine kinase)
- CDH1 (cadherin 1)
- CTNND1 (catenin delta 1)
- DLX3 (distal-less homeobox 3)
- DMPK (DM1 protein kinase)
- EVC (EvC ciliary complex subunit 1)
- FOXE1 (forkhead box E1)
- GLI1 (GLI family zinc finger 1)
- HPGD (15-hydroxyprostaglandin dehydrogenase)
- KRAS (KRas proto-oncogene, GTPase)
- NBN (nibrin)
- NRAS (NRAS proto-oncogene, GTPase)
- PEX1 (peroxisomal biogenesis factor 1)
- PEX6 (peroxisomal biogenesis factor 6)
- PTPN11 (protein tyrosine phosphatase non-receptor type 11)
- RAF1 (Raf-1 proto-oncogene, serine/threonine kinase)
- RASA2 (RAS p21 protein activator 2)
- RIT1 (Ras like without CAAX 1)
- RRAS (RAS related)
- SLCO2A1 (solute carrier organic anion transporter family member 2A1)
- SOS1 (SOS Ras/Rac guanine nucleotide exchange factor 1)
- SOS2 (SOS Ras/Rho guanine nucleotide exchange factor 2)
- LZTR1 (leucine zipper like post translational regulator 1)
- MRAS (muscle RAS oncogene homolog)
- KAT6B (lysine acetyltransferase 6B)
- DYNC2LI1 (dynein cytoplasmic 2 light intermediate chain 1)
- EVC2 (EvC ciliary complex subunit 2)
- A2ML1 (alpha-2-macroglobulin like 1)
